Organism: Homo sapiens
Source: GTRD 20.06
Method: at least one ChIP-seq meta-cluster of the factor in the promoter, -1000 to +100 bp from the transcription start site

Bound genes (27):
ATF7IP2, C12orf76, CARD8-AS1, ENSG00000124224, ENSG00000233396, ENSG00000254119, ENSG00000259899, ENSG00000261304, IKBKB-DT, KCNAB1, LINC01732, LOC124900530, LSM10, MIR4766, NDUFAB1, OPLAH, RNU2-2, SAMD9L, SEC14L1, SEC24C, SNHG20, STRIP1, TULP2, TYW2, WDR74,
ZFYVE1, ZSCAN31

Factor: ILK (integrin linked kinase)
